Organism: Rattus norvegicus
Source: Rat Genome Database disease ontology annotations
Evidence codes: ISO sequence orthology

Genes annotated directly (1):
- Hras (HRas proto-oncogene, GTPase): ISO PMID:22683711

Further genes annotated to more specific terms (148):
Ampd3, Anxa1, Arhgef2, Arhgef40, Arih2, Asmtl, Bap1, Birc2, Birc3, Brd7, Ccdc28a, Ccl20, Cd8a, Cdca2, Cdcp1, Cdkn1a, Cib1, Clic6, Clspn, Clu, Cnot12, Col4a2, Col6a3, Coro2a, Crebbp,
Ctla4, Ctnna1, Ctnnb1, Cxcr4, Dapk1, Dchs1, Dyrk1b, Ehbp1, Elovl5, Ephb6, Eppk1, Fam168b, Fgf10, Fgfr3, Fh, Fhit, Foxp3, Fras1, Gabrb3, Gla, Grin3a, Has1, Hivep1, Hrh2, Ifna1,
Igf2r, Igsf3, Il10, Il12b, Il2, Il21, Il4, Il6, Il7, Ildr1, Ints3, Itgal, Kcnj10, Klrk1, Larp4b, Lats1, Lef1, Leng9, Lingo3, Lrp10, Lrrfip1, Man2b1, Mapk8, Mfhas1, Mir21,
Mlh1, Mlxipl, Mre11, Mrrf, Msh2, Mutyh, Myd88, Naga, Napsa, Ncr1, Nr3c2, Nrg1, Numa1, Ovol1, Ovol2, Oxa1l, Pacsin2, Pars2, Pdcd1, Pik3ca, Plagl1, Pole, Ptgfr, Ptpn11, Ptpn21,
Ptpn6, Qtman, Rab5c, Rabep2, Rbm12b, Recql5, Rhoh, Rpl36, Sacs, Scnn1g, Serpinf1, Slc27a5, Slc7a2, Smc1b, Specc1, Spen, Stil, Syt7, Tango6, Tbx3, Tdp1, Tenm3, Tex15, Tgfb1, Tgfbr1,
Tln2, Tlr2, Tlr3, Tlr4, Tlr7, Tlr8, Tlr9, Tmc6, Tmc8, Tmcc3, Tmem121, Tmem207, Tnf, Tnfrsf18, Trpm4, Trpv4, Tsks, Vac14, Vipr2, Wnt10a, Ylpm1, Zdbf2, Zfp668

Disease: skin benign neoplasm
A benign proliferation in the skin.
Identifier: DOID:3165
Synonyms: benign neoplasm of skin; benign tumor of skin
Parent terms: is a integumentary system benign neoplasm; is a Skin Neoplasms
Child terms with annotated genes: eyelid benign neoplasm (2); granular cell tumor (1); epidermal appendage tumor (1); dermis tumor (1); sweat gland benign neoplasm (83); skin hemangioma (4); hair follicle neoplasm (10); sebaceous gland neoplasm (5); seborrheic keratosis (3); Benign Skin Neoplasms, Epithelial (41)
